Gene set: layer 3 of LOT
Species: Mus musculus
Database: Enrichr library Allen Brain Atlas
Set type: genes expressed above or below the brain average in a brain structure
Resource: http://www.brain-map.org/

Up-regulated or higher (301):
Acap3, Adam29, Adcy6, Aimp2, Aldh18a1, Aldh3b1, Angptl7, Ankmy2, Ankrd34a, Antxr2, Ap2m1, Armc7, Atg4a, Rad54l, Aurkb, Avp, Bambi, Bcl2a1a, Bcl2l12, Bcl9l, Bdh2, Bpifb3, Btg4, Btn2a2, C10ORF35,
C11ORF57, C12ORF50, C19ORF44, C1ORF228, C4ORF26, C9ORF85, Camk2d, Cav1, Cbx5, Ccdc122, Ccdc59, Ccin, Cckar, Ccnb1, Ccrl2, Cd163, Cd200r1, Cdc73, Cdh16, Cdkl4, Cdo1, Cenatac, Cer1, Cgn, Chmp4c,
Cldn8, Clec7a, Cmtm7, Cnfn, Cnot1, Cog8, Cops8, Crybb1, Scp2, Ctnnal1, Ctss, Cuzd1, Cxcl13, Dcaf17, Dcdc2a, Deup1, Dhcr7, Dicer1, Disc1, Dpagt1, Dpm3, Ebf4, Eefsec, Efcab7, Egln2,
Eif4a3, Eif4enif1, Emd, Emid1, Erh, Eya2, F8, Fbxo8, Fcer2a, Fcgr2b, Fgr, Fhl1, Fign, Fli1, Fras1, Fstl5, G6pc1, Galnt11, Galnt5, Gfod2, Gigyf2, Gja3, Gja5, Glra3, Gnas,
Gng11, Gngt2, Gp1bb, Gpr152, Gpr85, Grap2, Grin1, Gtf2h4, Guca2a, Gucy2c, Hddc3, Hdgf, Hes2, Hinfp, Hip1, Hoxa4, Hoxb1, Htr3b, Hyal3, Iapp, Icos, Ikzf1, Il17a, Il2rg, Ilkap,
Inmt, Insl5, Insyn2a, Irag1, Kcnb2, Kcne4, Kcnk13, Kctd19, Kdm4b, Klhl10, Klhl36, Klhl5, Kprp, Krtcap2, Lck, Lenep, Lhx6, Lilra5, Lime1, Lmbr1l, Lmo1, Lrba, Lrrc10, Lrrc25, Lypd1,
Magt1, Marcksl1, Mc4r, Mcm4, Meltf, Mep1a, Mfng, Mical2, Mip, Mmp9, Mms22l, Mn1, Mogat2, Mrgprx2, Mro, Mrpl27, Mrpl44, Msgn1, Myh11, Myh4, Mypn, MZT2A, N4bp1, Nanos1, Negr1,
Nfxl1, Nme3, Noxa1, Npas1, Nr1h4, Nr1i3, Nsmce1, Nuak1, Nup160, Nup43, Nyx, Ocm, Oma1, Pabpc1l, Pafah1b2, Pde6a, Pdgfrl, Pex5, Pglyrp1, Pglyrp3, Phf12, Pias4, Pirt, Pkig, Pld2,
Plekha1, Pnlip, Pnmt, Postn, Ppp2ca, Ppwd1, Pqbp1, Prelid3b, Prr15l, Prss21, Psmd4, Psme1, Ptf1a, Pum1, Rabgap1l, Rad17, Rad54l2, Rassf7, Rbm19, Rbm6, Rcc1l, Rfc3, Rhebl1, Ripply3, Rmnd1,
Rnf183, Rnpepl1, Ror2, Rpl21, Runx1t1, Sack1b, Samd4, Sarnp, Scn5a, Scrn1, Sdad1, Sema3c, Septin14, Sgcd, Sim1, Six1, Slc13a5, Slc16a13, Slc16a8, Slc1a5, SLC22A24, Slc25a32, Slc38a10, Slc43a1, Slc44a4,
Slc5a2, Slco4c1, Smarcd3, Smc5, Smpd2, Smpx, Snip1, Snx20, Sox2, Spata9, Spink1, Sptlc1, Sstr1, Stc1, Stmn3, Sugt1, Sycn, Tacr1, Tceal9, Tcf21, Tdrd3, Tekt3, Terf2ip, Tgfbr2, Tmc4,
Tmem128, Tmem143, Tmem186, Tmem219, Tmem65, Tmem81, Tmem97, Tmlhe, Tnfaip3, Tomm6, Tram2, Trappc5, Trim26, Tsga10ip, Ucp2, UGT2B10, Vegfa, Vrk2, Wdpcp, Xiap, Xpnpep2, Zbtb34, Zfp354a, Zfp42, Zfp598,
ZNF362

Down-regulated or lower (300):
ACSM2A, Acyp1, Adamtsl2, Adgrd1, Agbl1, Aifm3, Ak4, Akt2, Aktip, Amn, Antkmt, Dao, Apcs, Asb14, Asb5, Atp9b, Avpr2, B3galnt2, Bach2, Bbs1, Best1, Brdt, Brpf1, Bysl, C11ORF97,
C12ORF65, C14ORF166, C15ORF27, C16ORF86, C17ORF74, C4ORF50, Calr3, Carmil2, Casp8ap2, Catsperg2, Ccdc116, Ccdc18, Ccnl1, Cd207, Cd3g, Cdk5rap2, Cel, Cenpo, Cep72, Cib3, Cimap1d, CLCA4, Cldn22, Cnst, Col15a1,
Col8a1, Cops5, Cox4i2, Crybb2, Ctla4, Cxcr4, CXORF23, Dand5, Ddit3, Dpm2, Dus4l, Dytn, Ehmt1, Eif1b, Erich1, Etfb, Exosc1, Eya4, Fam174a, Fbxl17, Fbxo11, Fes, Ffar3, Fnip2, Foxc1,
Fsip2, Fut4, Galc, Gatad2a, Gga3, Gpbp1l1, Gpm6a, Gpr179, Gpr20, Gpx2, Grm6, Grxcr2, Hao2, Hdhd3, Hdx, Heatr5a, Hecw2, Hexim2, Hmgcl, Cpd, Hoxd4, Hp, Iah1, Icmt, Ifne,
Ift122, Il36a, Immt, Insl6, Iqcg, Itfg2, Itgb3, Jrkl, Kcnk7, Kcnq2, Kcp, KIAA0391, KIAA1751, Klhl34, Klrb1, Krt17, Krt6b, Krt84, Larp4, Lct, Lep, Lgals3bp, Lif, Lims1, Llgl1,
LOC102723899, Mageb5, Mapk15, Marchf11, Mars2, Marveld3, Matn3, Mcm2, Mettl5, Micall1, Mocs3, Morn1, Mpp7, MRGPRX4, Mrpl34, Msx1, Mthfd1, Mthfd2l, Mxd1, Myo1d, Naaladl1, Naf1, Nap1l3, Nbeal2, Ncapg,
Ndufaf2, Neb, Neu1, Nhlh2, Ninj2, Nipal1, Nkd1, Nmral1, Nprl3, Nr2e3, Nt5dc1, Nup210, Ociad1, Or2b11, Or52b4, Or56a3, Orai2, Ostn, Ovch2, P2rx4, P2ry1, Pabir2, Pabpc5, Pafah1b3, Pak1ip1,
Pag1, Pcgf3, Pcid2, Pde8a, Pdp2, Pex26, Pgc, Pigo, Pin1, Pla2g1b, Plaa, Pnliprp1, Pnma5, Pold4, Ppfibp2, Ppp2r2d, Pptc7, Prdm6, Prkra, Prr18, Pter, Ptprm, Pudp, Purg, Pus7l,
Pusl1, Ralgapa1, Rd3, Rdh14, Recql5, REG1B, Rfx6, Rgs6, Rhpn1, Rin3, Ring1, Rnf103, Rnf20, Ros1, Rpl30, Rsad2, Rwdd3, S100a4, Scgb1a1, Sec24a, Sec24b, Sema4a, Sema7a, Septin2, Serpinb12,
SERPINB4, Sgo2a, Sgpl1, Sh2d1b1, Slc15a3, Slc16a12, Slc20a1, Slc22a15, Slc26a5, Slc2a2, Slc5a8, Slc7a13, SLCO6A1, Smc2, Snn, Snrnp35, Spef1, Sprr1a, Srd5a3, Ssh1, Stag2, Stard5, Stk38l, Syce1, TAS2R10,
Tbx22, Tdo2, Teddm1a, Tektl1, Terf2, Tg, Tgfb1, Thsd1, Thsd4, Tmc3, Tmem232, Tmem71, Tmem74, Tmprss5, Tnfsf14, Trim8, Trpm5, Tsga10, Tsga13, Tspan11, Tube1, Tyw1, Ube2e1, Ube3c, Ugcg,
Upf2, Vangl1, Veph1, Wdr17, Wnt6, Xbp1, Xkr5, Xpc, Xrn1, Xrra1, Ydjc, Zbtb4, Zbtb40, Zbtb42, Zdhhc16, Zfp1, Zfp182, Zfp260, Zfp354b, Zfp407, Zfp667, Zfp687, Zfp704, ZNF395, ZNF519
